Organism: Mus musculus
Source: miEAA, miRPathDB GO Cellular component mature

microRNAs (13):
- mmu-miR-126a-5p
- mmu-miR-1968-5p
- mmu-miR-291a-5p
- mmu-miR-291b-5p
- mmu-miR-3058-5p
- mmu-miR-3074-1-3p
- mmu-miR-328-3p
- mmu-miR-331-3p
- mmu-miR-335-5p
- mmu-miR-409-3p
- mmu-miR-486a-5p
- mmu-miR-486b-5p
- mmu-miR-673-3p

microRNA set: MHC class I peptide loading complex
